Activation of the mRNA upon binding of the cap-binding complex and eIFs and subsequent binding to 43S
Homo sapiens, miEAA, miRPathDB Reactome mature

microRNAs (22):
- hsa-let-7a-5p
- hsa-miR-331-3p
- hsa-miR-92a-3p
- hsa-miR-208a-3p
- hsa-miR-1260b
- hsa-miR-425-5p
- hsa-miR-18a-3p
- hsa-miR-100-5p
- hsa-miR-16-5p
- hsa-miR-488-3p
- hsa-miR-222-3p
- hsa-miR-1250-5p
- hsa-miR-615-3p
- hsa-miR-652-3p
- hsa-miR-484
- hsa-miR-423-3p
- hsa-miR-149-5p
- hsa-miR-4477a
- hsa-miR-208b-3p
- hsa-miR-125b-5p
- hsa-miR-744-5p
- hsa-miR-653-5p
